Organism: Mus musculus
Source: Alliance of Genome Resources curated wild-type expression
Aspect: anatomical structure

Genes expressed here (81):
- Syna (syncytin a): (TS20, RT-PCR) PMID:28679758; (TS22, RT-PCR) PMID:28679758; 3 more
- Plac1 (placental specific protein 1): (TS17, RNA in situ) PMID:29055961; (TS21, RNA in situ) PMID:29055961; 2 more
- Dnmt1 (DNA methyltransferase 1): (TS15, western) PMID:20547750
- Mir465 (microRNA 465): (TS17, RT-PCR) PMID:35677715
- Cryab (crystallin, alpha B): (TS17, RNA in situ) PMID:8989522
- Mapk14 (mitogen-activated protein kinase 14): (TS15, immunohistochemistry) PMID:10973481
- Gjb3 (gap junction protein, beta 3): (TS19, RT-PCR) PMID:26124079; (TS25, RT-PCR) PMID:26124079
- Prss8 (serine protease 8 (prostasin)): (TS15, RT-PCR) PMID:17174946; (TS17, RNA in situ) PMID:17174946
- Tfap2c (transcription factor AP-2, gamma): (TS19, RNA in situ) PMID:9765260
- Aldh1a1 (aldehyde dehydrogenase family 1, subfamily A1): (TS25, western) PMID:26124079
- Mir465b-2 (microRNA 465b-2): (TS17, RT-PCR) PMID:35677715
- Plac8 (placenta-specific 8): (TS20, northern) PMID:10922068; (TS20, northern) PMID:12758124; 3 more
- Inhba (inhibin beta-A): (TS13, immunohistochemistry) PMID:17071781
- Mir465c-1 (microRNA 465c-1): (TS17, RT-PCR) PMID:35677715
- Tpbpa (trophoblast specific protein alpha): (TS25, RT-PCR) PMID:26124079; (TS25, western) PMID:26124079; 1 more
- Limk1 (LIM domain kinase 1): (TS15, RNA in situ) PMID:8541208
- Plac9: (TS20, northern) PMID:12758124; (TS26, northern) PMID:12758124
- Phlda2 (pleckstrin homology like domain, family A, member 2): (TS22, northern) PMID:10594239
- Mfap2 (microfibrillar-associated protein 2): (TS13, RNA in situ) PMID:8262979
- Hmga2 (high mobility group AT-hook 2): (TS15, RNA in situ) PMID:9824208
- Kmt2a (lysine (K)-specific methyltransferase 2A): (TS20, RT-PCR) PMID:27396339; (TS20, immunohistochemistry) PMID:27396339; 2 more
- St14 (suppression of tumorigenicity 14 (colon carcinoma)): (TS15, RT-PCR) PMID:17174946; (TS17, RNA in situ) PMID:17174946
- Asb4 (ankyrin repeat and SOCS box-containing 4): (TS21, northern) PMID:17636018; (TS15, northern) PMID:17636018
- Slc25a39 (solute carrier family 25, member 39): (TS20, northern) PMID:10922068
- Ly6e (lymphocyte antigen 6 family member E): (TS15, RT-PCR) PMID:28679758; (TS24, RT-PCR) PMID:28679758; 5 more
- Itga4 (integrin alpha 4): (TS13, immunohistochemistry) PMID:20178780
- Aldh3a1 (aldehyde dehydrogenase family 3, subfamily A1): (TS25, western) PMID:26124079
- Vhl (von Hippel-Lindau tumor suppressor): (TS17, immunohistochemistry) PMID:9256442
- Grb10 (growth factor receptor bound protein 10): (TS25, RT-PCR) PMID:19833122
- Mir465c-2 (microRNA 465c-2): (TS17, RT-PCR) PMID:35677715
- Gtf2ird1 (general transcription factor II I repeat domain-containing 1): (TS13, immunohistochemistry) PMID:28746876
- Mmp17 (matrix metallopeptidase 17): (TS17, knock-in reporter) PMID:28926609
- Prl2a1 (prolactin family 2, subfamily a, member 1): (TS20, northern) PMID:10922068
- Mtus1 (mitochondrial tumor suppressor 1): (TS21, RT-PCR) PMID:24288149; (TS22, RT-PCR) PMID:24288149; 2 more
- Aldh3a2 (aldehyde dehydrogenase family 3, subfamily A2): (TS25, western) PMID:26124079
- Smad9 (SMAD family member 9): (TS17, immunohistochemistry) PMID:19116164
- Bmp2 (bone morphogenetic protein 2): (TS17, RT-PCR) PMID:19116164
- Tead3 (TEA domain family member 3): (TS15, RNA in situ) PMID:9671946
- Serpinb9f (serine (or cysteine) peptidase inhibitor, clade B, member 9f): (TS20, northern) PMID:10922068
- Prdm6 (PR domain containing 6): (TS21, northern) PMID:17662997; (TS15, northern) PMID:17662997
- Nme1 (NME/NM23 nucleoside diphosphate kinase 1): (TS19, knock-in reporter) PMID:12848338
- Hand1 (heart and neural crest derivatives expressed 1): (TS17, RT-PCR) PMID:7791788; (TS21, RNA in situ) PMID:7791788
- Ovol2 (ovo like zinc finger 2): (TS15, RT-PCR) PMID:39363116
- Hsd17b7 (hydroxysteroid (17-beta) dehydrogenase 7): (TS14, RNA in situ) PMID:10650959
- Pecam1 (platelet/endothelial cell adhesion molecule 1): (TS15, immunohistochemistry) PMID:30718289; (TS17, immunohistochemistry) PMID:19116164; 1 more
- Brpf3 (bromodomain and PHD finger containing, 3): (TS20, knock-in reporter) PMID:26677226; (TS22, knock-in reporter) PMID:26677226; 1 more
- Mir465d (microRNA 465d): (TS17, RT-PCR) PMID:35677715
- Dlx3 (distal-less homeobox 3): (TS24, northern) PMID:9874789; (TS17, RNA in situ) PMID:16963017; 1 more
- Mir465b-1 (microRNA 465b-1): (TS17, RT-PCR) PMID:35677715
- Bmp4 (bone morphogenetic protein 4): (TS17, knock-in reporter) PMID:19116164
- Tbx20 (T-box 20): (TS17, RNA in situ) PMID:10940636
- Cd34 (CD34 antigen): (TS16, RNA in situ) PMID:9310481; (TS20, immunohistochemistry) PMID:27396339
- Acta2 (actin alpha 2, smooth muscle, aorta): (TS24, immunohistochemistry) PMID:12748302
- Samd1 (sterile alpha motif domain containing 1): (TS26, RT-PCR) PMID:36810619; (TS20, RT-PCR) PMID:36810619; 2 more
- Kit (Kit proto-oncogene receptor tyrosine kinase): (TS14, RNA in situ) PMID:1811937; (TS13, RNA in situ) PMID:1699718
- Kdr (kinase insert domain protein receptor): (TS15, RNA in situ) PMID:10209122
- Fgfbp1 (fibroblast growth factor binding protein 1): (TS16, immunohistochemistry) PMID:11819092
- Kitl (kit ligand): (TS14, RNA in situ) PMID:1811937
- Slc38a4 (solute carrier family 38, member 4): (TS25, RT-PCR) PMID:19833122
- Map2k2 (mitogen-activated protein kinase kinase 2): (TS15, RNA in situ) PMID:10209122
- Tnnt2 (troponin T2, cardiac): (TS15, immunohistochemistry) PMID:39363116
- Spint1 (serine protease inhibitor, Kunitz type 1): (TS17, RNA in situ) PMID:17174946
- Ascl2 (achaete-scute family bHLH transcription factor 2): (TS13, RNA in situ) PMID:10495277; (TS14, knock-in reporter) PMID:10495277; 1 more
- Smad5 (SMAD family member 5): (TS17, immunohistochemistry) PMID:19116164
- Ahnak (AHNAK nucleoprotein): (TS15, immunohistochemistry) PMID:14516657
- Prl3d1 (prolactin family 3, subfamily d, member 1): (TS19, RT-PCR) PMID:26124079; (TS25, RT-PCR) PMID:26124079
- Tbx4 (T-box 4): (TS17, RNA in situ) PMID:21932311; (TS15, RNA in situ) PMID:21932311; 1 more
- Pcdh12 (protocadherin 12): (TS19, RT-PCR) PMID:26124079; (TS25, RT-PCR) PMID:26124079
- Igf2 (insulin-like growth factor 2): (TS25, RT-PCR) PMID:19833122
- Rspo3 (R-spondin 3): (TS13, RNA in situ) PMID:16963017; (TS13, knock-in reporter) PMID:16963017; 2 more
- Phlda3 (pleckstrin homology like domain, family A, member 3): (TS22, northern) PMID:10594239
- Fbxl12 (F-box and leucine-rich repeat protein 12): (TS19, western) PMID:26124079; (TS23, western) PMID:26124079; 7 more
- Smad1 (SMAD family member 1): (TS17, immunohistochemistry) PMID:19116164
- Esrp1 (epithelial splicing regulatory protein 1): (TS15, RNA in situ) PMID:23233200
- Vps26a (VPS26 retromer complex component A): (TS15, RNA in situ) PMID:1638986
- Gcm1 (glial cells missing homolog 1): (TS15, RNA in situ) PMID:16963017; (TS17, RNA in situ) PMID:16963017
- Eomes (eomesodermin): (TS25, RT-PCR) PMID:26124079; (TS19, RT-PCR) PMID:26124079
- Stra6 (stimulated by retinoic acid gene 6): (TS15, RNA in situ) PMID:9203140
- Ezr (ezrin): (TS20, northern) PMID:10922068
- Vim (vimentin): (TS15, immunohistochemistry) PMID:30718289
- Pdgfra (platelet derived growth factor receptor, alpha polypeptide): (TS22, knock-in reporter) PMID:12748302; (TS16, knock-in reporter) PMID:12748302; 2 more

Further genes annotated to more specific terms (37):
Brpf1 Cdx2 Commd1 Cpd Cpe Ctbp1 Ctbp2 Dsp Dusp9 Efnb1 Epas1 Esx1 Fgf2 Fn1 Gjc1 H19 Hgf Itgav Itgb1 Itgb3 Kazn Kmt5a Lamb1 Lamc1 Met
Mfge8 Nid1 Nucb2 Pdgfb Postn Tet1 Tet2 Tet3 Tgfbi Tmed2 Vcam1 Xpr1

Structure: chorioallantoic placenta
Identifier: EMAPA:31873
Parent terms: part of extraembryonic component
Child terms with annotated genes: trabecular cord (10); chorionic plate (46)
